Organism: Mus musculus
Source: Rat Genome Database disease ontology annotations
Evidence codes: IAGP association of genotype and phenotype; ISO sequence orthology

Genes annotated directly (1):
- Musk (muscle, skeletal, receptor tyrosine kinase): IAGP from MouseDO; ISO from OMIM; ISO from ClinVar PMID:15184594

Disease: congenital myasthenic syndrome 9
A congenital myasthenic syndrome characterized by autosomal recessive inheritance of defects in postsynaptic neuromuscular junctions, reduced miniature endplate potential amplitude, proximal muscle weakness and episodic respiratory insufficiency that has material basis in homozygous or compound heterozygous mutation in the MUSK gene on chromosome 9q31.
Identifier: DOID:0110670
Synonyms: CMS9; congenital myasthenic syndrome 9, associated with acetylcholine receptor deficiency
Parent terms: is a autosomal recessive disease; is a congenital myasthenic syndrome
